Jejunal atresia
Homo sapiens, Enrichr library Rare Diseases AutoRIF ARCHS4 Predictions

Set type: genes associated with a disease
Resource: https://amp.pharm.mssm.edu/geneshot/

Genes (200):
NOMO1, PCK1, AP3D1, TBC1D2B, GRN, CFB, ADH1C, KDM5C, MGAT4B, CREB3L3, ANPEP, FGL1, TAOK2, NECTIN2, FABP1, CAPNS1, CES2, TM9SF4, LRP10, ARHGEF16, SEMA4G, EPHX1, KHK, MISP, TM9SF3,
RRBP1, CDHR2, H6PD, GAK, GNA11, MAPKAPK2, AKT1, SLC4A2, TMEM259, MVP, INF2, RNF128, MAT1A, CDC42BPB, ALDH4A1, A1CF, NR1I2, SLC38A10, VTN, VAV2, PROC, SLC2A2, ARHGEF10L, CERS2, ISY1-RAB43,
SERINC2, ST14, SBNO2, EIF4G1, UPF1, PGAP6, LGALS4, PTPRH, PCYT2, TNIP1, ESRRA, CHMP4B, AMBP, NFE2L1, BCL3, SERPINA1, LAMP1, ITIH3, GAA, CLUH, SEC61A1, TSPAN8, TJP2, PNPLA6, C3,
DNM2, KHNYN, MOGS, TMBIM1, ANXA11, MGAT1, TGOLN2, MUC13, SRC, MYO1E, ASL, PRR15L, VIL1, C1orf115, PRAP1, SEPTIN9, IL13RA1, SDF4, ZDHHC5, MINK1, SLC39A7, ASGR2, ZSWIM8, ATRN, RAB35,
MST1, NOMO2, MTTP, MYO5B, NR1H4, FBRS, CAPN5, APH1A, CTNND1, APOH, GUCY2C, HDLBP, GANAB, NAGLU, FURIN, EPS8L2, FAM120A, NDST1, PHRF1, BAG6, ALDOB, SLC5A9, EPS8L3, GLYCTK, TMEM127,
GJB1, USH1C, SMG5, ATXN2L, GRINA, MYO1D, G6PC1, CHPF2, HGD, TMEM214, PLXNB2, SLC12A7, POR, TMEM82, ERGIC1, MYH9, AGFG2, MLEC, ARHGEF11, PLCB3, ACIN1, OTC, CYP4F2, ERF, TMEM63B,
ACSL5, CCL15-CCL14, OAF, CANT1, ENTPD5, LRP5, LASP1, PACSIN2, GLUD1, NUCB1, TPCN1, SEPHS2, RUSF1, SEC16B, CGN, TMEM176A, SUPT6H, KIAA2013, NOP9, SLC39A14, CDHR5, HNF4A, PAH, ACTN4, SZRD1,
SLC12A4, SURF4, RP11-903H12.5, C2, APOC3, C4A, F11, SLC39A5, CLRN3, ENTPD8, SELENOP, CYP4F12, SPSB1, WDR1, ABCD1, OGFR, ATP1A1, ANG, TMEM37, ILRUN, TRIM25, P4HB, MOGAT2, SERPINF2, PCK2
